Set: Kartagener Syndrome
Species: Homo sapiens
Database: Enrichr library DisGeNET
Set type: genes associated with a disease
Resource: https://www.disgenet.org

Genes (110):
- ACTB (actin beta)
- AK7 (adenylate kinase 7)
- AKR1A1 (aldo-keto reductase family 1 member A1)
- AKR1C4 (aldo-keto reductase family 1 member C4)
- AP1B1 (adaptor related protein complex 1 subunit beta 1)
- ARMC9 (armadillo repeat containing 9)
- BLZF1 (basic leucine zipper nuclear factor 1)
- CA8 (carbonic anhydrase 8 (inactive))
- CCDC39 (coiled-coil domain 39 molecular ruler complex subunit)
- CCDC40 (coiled-coil domain 40 molecular ruler complex subunit)
- CCNO (cyclin O)
- CD19 (CD19 molecule)
- CDKN2A (cyclin dependent kinase inhibitor 2A)
- CDKN2B (cyclin dependent kinase inhibitor 2B)
- CDO1 (cysteine dioxygenase type 1)
- CDON (cell adhesion associated, oncogene regulated)
- CDR1 (cerebellar degeneration related 1)
- CDR2 (cerebellar degeneration related protein 2)
- CEL (carboxyl ester lipase)
- CFAP221 (cilia and flagella associated protein 221)
- CFAP298 (cilia and flagella associated protein 298)
- CFTR (CF transmembrane conductance regulator)
- CIROZ (ciliated left-right organizer protein containing ZP-N domains)
- CMPK1 (cytidine/uridine monophosphate kinase 1)
- CMPK2 (cytidine/uridine monophosphate kinase 2)
- COX8A (cytochrome c oxidase subunit 8A)
- CREB1 (cAMP responsive element binding protein 1)
- CREBBP (CREB binding lysine acetyltransferase)
- CYBB (cytochrome b-245 beta chain)
- DNAAF1 (dynein axonemal assembly factor 1)
- DNAAF11 (dynein axonemal assembly factor 11)
- DNAAF19 (dynein axonemal assembly factor 19)
- DNAAF2 (dynein axonemal assembly factor 2)
- DNAAF3 (dynein axonemal assembly factor 3)
- DNAAF4 (dynein axonemal assembly factor 4)
- DNAAF5 (dynein axonemal assembly factor 5)
- DNAAF6 (dynein axonemal assembly factor 6)
- DNAH1 (dynein axonemal heavy chain 1)
- DNAH11 (dynein axonemal heavy chain 11)
- DNAH17 (dynein axonemal heavy chain 17)
- DNAH3 (dynein axonemal heavy chain 3)
- DNAH5 (dynein axonemal heavy chain 5)
- DNAH6 (dynein axonemal heavy chain 6)
- DNAH7 (dynein axonemal heavy chain 7)
- DNAH9 (dynein axonemal heavy chain 9)
- DNAI1 (dynein axonemal intermediate chain 1)
- DNAI2 (dynein axonemal intermediate chain 2)
- DNAJB13 (DnaJ heat shock protein family (Hsp40) member B13)
- DNAL1 (dynein axonemal light chain 1)
- DPCD (deleted in primary ciliary dyskinesia homolog (mouse))
- DRC1 (dynein regulatory complex subunit 1)
- DRC2 (dynein regulatory complex subunit 2)
- DRC4 (dynein regulatory complex subunit 4)
- EIF4E (eukaryotic translation initiation factor 4E)
- ERBB2 (erb-b2 receptor tyrosine kinase 2)
- ETFDH (electron transfer flavoprotein dehydrogenase)
- FEV (FEV transcription factor, ETS family member)
- FOXJ1 (forkhead box J1)
- GGT1 (gamma-glutamyltransferase 1)
- GLCCI1 (glucocorticoid induced 1)
- HTC2 (hypertrichosis 2 (generalized, congenital))
- HYDIN (HYDIN axonemal central pair apparatus protein)
- IDUA (alpha-L-iduronidase)
- KIAA0319 (KIAA0319)
- KRT20 (keratin 20)
- LINC01194 (long independently transcribed non-coding RNA 1194)
- LOC101060399
- MBL2 (mannose binding lectin 2)
- MBL3P (mannose-binding lectin family member 3, pseudogene)
- MCIDAS (multiciliate differentiation and DNA synthesis associated cell cycle protein)
- MLN (motilin)
- MS4A1 (membrane spanning 4-domains A1)
- NCAM1 (neural cell adhesion molecule 1)
- NME8 (NME/NM23 family member 8)
- ODAD1 (outer dynein arm docking complex subunit 1)
- ODAD2 (outer dynein arm docking complex subunit 2)
- ODAD3 (outer dynein arm docking complex subunit 3)
- ODAD4 (outer dynein arm docking complex subunit 4)
- OFD1 (OFD1 centriole and centriolar satellite protein)
- OPN1LW (opsin 1, long wave sensitive)
- PAG1 (phosphoprotein membrane anchor with glycosphingolipid microdomains 1)
- PARP9 (poly(ADP-ribose) polymerase family member 9)
- PCBD1 (pterin-4 alpha-carbinolamine dehydratase 1)
- PCBP4 (poly(rC) binding protein 4)
- PLF (Pulmonary function)
- POLL (DNA polymerase lambda)
- POTEF (POTE ankyrin domain family member F)
- PPARG (peroxisome proliferator activated receptor gamma)
- PTPRC (protein tyrosine phosphatase receptor type C)
- RFX1 (regulatory factor X1)
- RPGR (retinitis pigmentosa GTPase regulator)
- RSPH1 (radial spoke head component 1)
- RSPH3 (radial spoke head 3)
- RSPH4A (radial spoke head component 4A)
- RSPH9 (radial spoke head component 9)
- RUNX1T1 (RUNX1 partner transcriptional co-repressor 1)
- SDC1 (syndecan 1)
- SLC22A5 (solute carrier family 22 member 5)
- SLC27A5 (solute carrier family 27 member 5)
- SLC3A2 (solute carrier family 3 member 2)
- SLIT2 (slit guidance ligand 2)
- SPAG1 (sperm associated antigen 1)
- STK36 (serine/threonine kinase 36)
- TP53 (tumor protein p53)
- TXN (thioredoxin)
- XKR3 (XK related 3)
- ZIC1 (Zic family zinc finger 1)
- ZIC2 (Zic family zinc finger 2)
- ZIC4 (Zic family zinc finger 4)
- ZMYND10 (zinc finger MYND-type containing 10)
